Organism: Homo sapiens
Source: Enrichr library Jensen COMPARTMENTS
Set type: proteins located in a subcellular compartment
Resource: http://compartments.jensenlab.org/

Genes (241):
RGS4, DIXDC1, CREB1, CTBP2, SLC17A8, DLG1, FZD1, ACP4, SRC, RAP2A, CAMK2A, GRIN2D, RGS14, SPARCL1, PTPRS, NOS1, LRRC7, GRIK4, LGI1, ATP1A2, KCNIP3, UNC13B, GRM3, GRM7, GRIA1,
MGAM, OPHN1, KARS1, MIR4505, KIF17, SYN1, RAB3A, SEMA5A, CACNG2, GRIA3, SERPINB3, PPFIA1, ADORA1, SLC32A1, GRIN1, NMUR2, GAD1, SYP, HSA-LET-7G-3P, IQCK, ACTN2, GRIA2, MIR4674, SLC17A6, NSF,
REM2, ENTPD3, EFNB3, SLC1A1, MIR4484, NRXN3, STX1B, SNAP25, SLC30A3, RNF216, GRIN3A, GRIN2B, EPHB1, CRHBP, NLGN1, IL1RAPL1, CDH2, NLGN4X, P2RX7, GABRA2, PDZRN3, SYAP1, STXBP5L, MCF2L, FOS,
ZDHHC8, BSN, CALB1, PPFIA3, ADAM10, TAC1, EPHB3, XK, CNTN5, AP5B1, TRIM33, EIF4G2, RAPGEF4, GRIK2, CHRNA7, DYNLL2, DLG2, TBC1D24, DLG3, HSA-MIR-153-3P, DBN1, NRXN1, RAPGEF2, SLC1A7, GRIN2C,
KIRREL2, DDO, UNC13C, IQSEC1, SHANK3, CALM1, NRG2, DLGAP3, KCND2, ROR2, NEUROD6, ABL2, BDNF, GUK1, GRIN2A, WBP2, MARCHF7, NRG1, NCAM2, CXXC1, GPHN, TSPAN7, SYNGAP1, GRM4, MKNK2,
MCHR1, TACR1, CHRM4, SERPINB4, PCDHGC5, HOMER1, HCRT, SLC7A11, TNIK, CALM2, UNC5C, SLC1A2, IQSEC2, SEMA4F, RASAL1, HSA-MIR-501-3P, EARS2, SLC17A7, FLRT3, CLSTN3, GRIK3, AKAP5, CCK, SLC6A17, PCDHB16,
CACNA1D, SLC6A5, CNTN6, UNC13A, CHRFAM7A, KNOP1, SHANK2, GRIA4, SLC38A5, GSR, NLGN3, PCDH10, DNM2, NTRK2, PCDHA10, PRODH, HSD17B12, CACNA1A, PTBP2, CHRNA4, FNBP1L, PDE10A, EFNB2, CFL1, BRF1,
CALM3, INCA1, NTF4, HSA-MIR-10A-5P, FMR1, NAPEPLD, DRD4, UNC5A, CORT, GRIK1, LRRTM1, ARVCF, SLITRK3, LZTS3, ADCY9, SLC1A6, CDKL5, CPEB3, GRIK5, GRM5, LRRTM3, HOMER3, PVALB, RNPEP, CFDP1,
ARC, SLC18A3, HSA-MIR-409-3P, DRD1, LRRTM2, ADORA2A, CAMKK2, PFN2, NLGN2, SP8, DLG4, GRM2, SST, ERBB4, GRIP1, NTRK3, GAD2, DLGAP1, GJD2, LINC01262, NXN, PICK1, PCDH11X, KHDRBS3, PRRT2,
CRH, RAPGEF3, ADGRL3, SLC1A3, MAGI2, GRM1, CNR1, TRHR, HSA-MIR-19B-3P, OFCC1, SHANK1, FXYD6, CPS1, SLC12A5, EPHB2, NTF3

Gene list: Glutamatergic synapse
